HP_XEROSTOMIA
Homo sapiens, MSigDB 2026.2.Hs, Human Phenotype Ontology

Xerostomia. Dryness of the mouth due to salivary gland dysfunction. [https://orcid.org/0000-0002-0736-9199]

Exact source: HP:0000217

Members (53):
CHRM3, SQSTM1, TBK1, CHMP2B, DAO, EDARADD, MATR3, HLA-DRB1, TREM2, UBQLN2, DCTN1, NOD2, FGFR2, PFN1, CHCHD10, TARDBP, LRP12, ANXA11, OPTN, HNRNPA1, FGFR3, GSN, FGF10, CLDN10, GLE1,
LBR, ELOVL1, NEK1, IRF5, TAF15, SIM1, CCNF, CFAP410, PLD4, ERBB4, UNC13A, PRPH, CAV1, MAGEL2, CCN2, GLT8D1, VAPB, SLC12A2, TP63, SOD1, VCP, ANG, CCR6, NEFH, SCN9A,
FIG4, FUS, ATXN2
